# Aliskiren

Organism: Homo sapiens
Source: DSigDB
Evidence: approved drug, PubChem bioassay activity

Targets (1):
- REN (renin): IC50 0.0004 uM; IC50 0.0005 uM; IC50 0.00053 uM; IC50 0.0006 uM
